Organism: Homo sapiens
Source: Harmonizome dataset GeneRIF Biological Term Annotations
Set type: biological term
Association: gene-biological term associations from literature-supported statements describing functions of genes
Measurement: association by literature curation

Genes (30):
- FOXE1 (forkhead box E1)
- CDH1 (cadherin 1)
- CCR5 (C-C motif chemokine receptor 5)
- SYK (spleen associated tyrosine kinase)
- KLRG1 (killer cell lectin like receptor G1)
- S100A8 (S100 calcium binding protein A8)
- AR (androgen receptor)
- IL17A (interleukin 17A)
- MCAM (melanoma cell adhesion molecule)
- ERBB2 (erb-b2 receptor tyrosine kinase 2)
- ITK (IL2 inducible T cell kinase)
- BCL2 (BCL2 apoptosis regulator)
- S100A12 (S100 calcium binding protein A12)
- TRIM21 (tripartite motif containing 21)
- PTN (pleiotrophin)
- MLANA (melan-A)
- REPS1 (RALBP1 associated Eps domain containing 1)
- FUCA1 (alpha-L-fucosidase 1)
- C4B (complement C4B (Chido/Rodgers blood group))
- IFNG (interferon gamma)
- S100A9 (S100 calcium binding protein A9)
- F8 (coagulation factor VIII)
- CALB2 (calbindin 2)
- TP53 (tumor protein p53)
- ABCC1 (ATP binding cassette subfamily C member 1 (ABCC1 blood group))
- FAS (Fas cell surface death receptor)
- APEX1 (apurinic/apyrimidinic endodeoxyribonuclease 1)
- CD22 (CD22 molecule)
- RET (ret proto-oncogene)
- INHA (inhibin subunit alpha)

Set: polyclonal
